Compound: Ciclesonide
Species: Homo sapiens
Database: DSigDB
Evidence: text mining of abstracts

Genes named with it (1):
- IL13 (interleukin 13): PMID 22370530, 22370531, 22801019, 21130386, 22014013, 24598007
